Curated Gene Ontology annotations of one organism
Evidence codes: ISS sequence or structural similarity

extracellular region (cellular component, GO:0005576)
- PexRD2 (RxLR effector protein PexRD2): located in, ISS
- Avh4 (RxLR effector protein Avr4): located in, ISS

host cell cytoplasm (cellular component, GO:0030430)
- PexRD2: located in, ISS
- Avh4: located in, ISS

host cell nucleus (cellular component, GO:0042025)
- PexRD2: located in, ISS
- Avh4: located in, ISS

Organism: Phytophthora mirabilis
